Transcription factor: SIX1 (SIX homeobox 1)
Species: Homo sapiens
Database: ChEA3 tissue library, liver
Content: genes co-expressed with the factor in samples of this tissue

Co-expressed genes (300):
SIX4, CTHRC1, COL5A2, COL6A1, PIANP, FRMD6, CHN1, FZD6, LTBP2, FOXD1, SOCS5, LOXL2, HRH1, FGF5, NAV1, LTBP1, EDIL3, SEPTIN11, SYT11, BDKRB2, GAS6, KIRREL1, C14orf132, LPAR1, ALDH1L2,
GDF5, TMEM237, LRRC17, ABCC1, PALLD, CDH13, TWSG1, NES, AFAP1, GALNT5, DDR2, MAP1A, KITLG, TNC, COL12A1, POPDC1, COL1A1, ADAMTS14, LRRN4CL, SYNC, FMN1, TPM2, PXDN, ARHGAP22, SHC3,
TWIST2, C11orf87, FSTL1, EPHB2, SMIM43, PARVA, GLI2, KCNK2, PAPPA, PPM1AP1, NALF1, HOXB5, NTM, ITGA2, UCHL1, RGS20, TIMP2, RGMB, EMILIN1, TMTC1, MICAL2, GLT8D2, CLIP3, SACS, DZIP1,
PCDHGA12, ADGRB2, TRBV5-8, FAM131B, RP11-178C3.8, RP11-579D7.8, AC006987.4, PRSS12, MMP14, WNT5B, PEA15, PCDHGA11, COL6A3, SPRED3, TMEM35A, ZNF469, PCDH18, ARMC9, LOXL1, TBX2, JCAD, FHOD1, TRHDE, FAM171A2, TENM4,
DCBLD2, SMAD3, MAMDC2, PAMR1, TMEM158, GPSM1, TRAM2, RP11-598D12.4, HMGA2, MAP4, FZD2, CNTNAP1, CLIC4, CSPG4, FOXL1, GJC1, NIBAN2, AXL, EYA4, RP11-64K10.1, CLMP, SYDE1, GPR176, LAYN, FAP,
ANO4, DNAI3, RAI14, ADAM9, DNAJC18, RP1-290F12.3, CACNG7, SEPTIN2, MXRA7, NXPE3, TRIM62, MRC2, COL6A2, GJA3, PDE5A, PCDHGB7, SVIL, RP11-989E6.13, PDLIM4, F2RL2, TP53BP1, FZD7, EHD2, MMP2, FMN2,
CDKN1A, ADAM19, AC008522.1, FKBP10, GNA12, CHPF2, COL8A1, PFN2, SGIP1, VAX2, HOMER3, CORO2B, TUBA1A, DCTN1, BDKRB1, EFEMP2, MDGA1, SH3RF3, MARCHF4, UBTD1, PYGO1, MEX3B, PCDHGB3, P3H3, PRKCA,
POLR3D, REEP2, ARID5B, TAGLN, MEIS3, COL16A1, FKBP14, IKBIP, DBN1, SHANK1, RAB23, ZEB1, MTCL3, SSC5D, PRDM8, SLC20A1, RP11-317B17.4, SH3PXD2A, TAGLN3, UBE2Z, CAMK1G, CHRM2, NAT14, OLFML2A, CKAP4,
TRIO, HOXA5, ANKRD52, AC006987.6, CAVIN1, YKT6, SMURF2, ACTN1, SRPX2, UACA, GPX8, TSHZ3, CPA4, NID2, GPR173, CD44, LRP1, LZTS2, ARMCX2, NRK, FAIM2, HOXB6, FKTN, BDNF, SCARF2,
NLGN2, NFIX, ANXA5, DBIL5P, TMEM184B, IFNE, ATP6V0CP3, CACNA2D1, F2R, ARSB, ARHGAP23, DIRAS1, DKK3, WDR47, TBX5, ADAMTS12, PCDHGA4, ACTG2, SMG6, ARSJ, LINC02693, PCDHGC3, XXYLT1, RPSAP52, POPDC3,
SNTB2, ULBP3, RP11-404P21.8, LIMA1, RP11-73M18.2, FOXF1, ABL1, P4HA3, SYNJ2, NCS1, ADGRA2, ATP8B2, MTATP6P16, MYL9, WLS, S1PR3, INSYN2B, SGCB, CPT1C, CEP170, GPR161, LRP11, CSDC2, ETV5, MTCL2,
LGALS1, NUDT11, TPM4, APCDD1L, TRPC1, MYLK, TNFRSF19, GREM1, EPB41L2, CTC-281F24.5, PKM, GLIS1, SPRED1, KCNH1, ICAM5, ULBP1, NACAD, CALU, NSF, PIP5K1C, RPL7AP28, CBARP, SNPH, FRMD5, CEND1
